Organism: Homo sapiens
Source: DisGeNET, all sources
Class: Finding

Score 0.1 to 0.3 (10):
CHD1, COL3A1, LMNA, PPP1CB, PYCR1, TGFBR1, TGFBR2, ZMPSTE24, POLR3A, SLC25A24

Disease: Dermal translucency
UMLS: C1836646
